Klebsiella pneumoniae subsp. pneumoniae HS11286: curated Gene Ontology annotations
Source: UniProt-GOA
Evidence codes: EXP inferred from experiment; ISS sequence or structural similarity

protein histidine kinase activity (molecular function, GO:0004673)
- cpxA (Sensor histidine kinase CpxA): enables, ISS

membrane (cellular component, GO:0016020)
- dedA (DedA family protein): located in, EXP PMID:34934166

plasma membrane (cellular component, GO:0005886)
- cpxA: located in, ISS
